Organism: Xenopus laevis
Source: Alliance of Genome Resources disease annotations
Evidence codes: IEA electronic annotation

Associated genes (2):
- gja1.L (gap junction protein alpha 1 L homeolog): implicated via orthology, IEA based on GJA1 (Hsa)
- gja1.S (gap junction protein alpha 1 S homeolog): implicated via orthology, IEA based on GJA1 (Hsa)

Disease: syndactyly type 3
A syndactyly characterized by complete and bilateral syndactyly between the 4th and 5th fingers that has material basis in heterozygous mutation in the GJA1 gene on chromosome 6q22.31.
Identifier: DOID:0111817
Synonyms: familial syndactyly type 3; Ring and little finger syndactyly; ringand little finger syndactyly; SDTY3; syndactyly of fingers 4 and 5; Syndactyly of fingers four and five
Parent terms: is a autosomal dominant disease; is a syndactyly
